XPC (XPC complex subunit, DNA damage recognition and repair factor)
Homo sapiens, TFLink, small-scale evidence

Targets (4):
- CASP2 (caspase 2): inferred by curator [TRRUST]; PMID 29087512, 22174370
- CPD (carboxypeptidase D): inferred by curator [TRRUST]; PMID 12713809, 29087512
- KIN (Kin17 DNA and RNA binding protein): inferred by curator [TRRUST]; PMID 12525703, 29087512
- RNF111 (ring finger protein 111): inferred by curator [TRRUST]; PMID 23751493, 29087512
